IL17RB
Homo sapiens, Harmonizome dataset Pathway Commons Protein-Protein Interactions

interleukin 17 receptor B. The protein encoded by this gene is a cytokine receptor. This receptor specifically binds to IL17B and IL17E, but does not bind to IL17 and IL17C. This receptor has been shown to mediate the activation of NF-kappaB and the production of IL8 induced by IL17E. The expression of the rat counterpart of this gene was found to be significantly up-regulated during intestinal inflammation, which suggested the immunoregulatory activity of this receptor. [provided by RefSeq, Jul 2008] (NCBI Entrez Gene Database, 55540)

Link: http://www.ncbi.nlm.nih.gov/gene/55540
Set type: interacting protein
Association: protein-protein associations from low-throughput or high-throughput protein-protein interaction data
Measurement: association by data aggregation

Genes (8):
KMT5A, IL25, UBE2D3, RPS6KA5, TRAF6, PCNA, DAZAP2, IL17B
